Organism: Homo sapiens
Source: DSigDB
Evidence: text mining of abstracts

Genes named with it (1):
- DSC2 (desmocollin 2): PMID 23344854, 24507292, 23818079, 22881478, 20367024

Compound: 2-Methylbutanoic acid
